abnormal cellular glucose import
Mus musculus (genes given as human orthologs), Harmonizome dataset MPO Gene-Phenotype Associations

anomaly in the ability of a cell to take in glucose from the environment (Mammalian Phenotype Ontology, MP_0003925)

Link: http://www.informatics.jax.org/searches/Phat.cgi?id=MP:0003925
Set type: phenotype
Association: gene-phenotype associations from phenotyping studies of knockout mice
Measurement: association by various assays depending on phenotype

Genes (51):
- ABCC9 (ATP binding cassette subfamily C member 9)
- AKT2 (AKT serine/threonine kinase 2)
- AQP7 (aquaporin 7)
- CBL (Cbl proto-oncogene)
- CD36 (CD36 molecule (CD36 blood group))
- CEACAM1 (CEA cell adhesion molecule 1)
- CEBPA (CCAAT enhancer binding protein alpha)
- CEBPB (CCAAT enhancer binding protein beta)
- COL5A3 (collagen type V alpha 3 chain)
- CPT1C (carnitine palmitoyltransferase 1C)
- CRTC3 (CREB regulated transcription coactivator 3)
- DEGS1 (delta 4-desaturase, sphingolipid 1)
- EPM2A (EPM2A glucan phosphatase, laforin)
- FABP3 (fatty acid binding protein 3)
- GATM (glycine amidinotransferase)
- GNAS (GNAS complex locus)
- GYS1 (glycogen synthase 1)
- INPP5K (inositol polyphosphate-5-phosphatase K)
- INS (insulin)
- KCNA3 (potassium voltage-gated channel subfamily A member 3)
- LIPE (lipase E, hormone sensitive type)
- LMBRD1 (LMBR1 domain containing 1)
- MGAT4A (alpha-1,3-mannosyl-glycoprotein 4-beta-N-acetylglucosaminyltransferase A)
- NR1H2 (nuclear receptor subfamily 1 group H member 2)
- PIK3R1 (phosphoinositide-3-kinase regulatory subunit 1)
- PPARA (peroxisome proliferator activated receptor alpha)
- PPARG (peroxisome proliferator activated receptor gamma)
- PPP1R3A (protein phosphatase 1 regulatory subunit 3A)
- PPP1R3C (protein phosphatase 1 regulatory subunit 3C)
- PRKAA1 (protein kinase AMP-activated catalytic subunit alpha 1)
- PRKAA2 (protein kinase AMP-activated catalytic subunit alpha 2)
- PRKAB2 (protein kinase AMP-activated non-catalytic subunit beta 2)
- PRKCA (protein kinase C alpha)
- PRKCI (protein kinase C iota)
- PRKCQ (protein kinase C theta)
- RARRES2 (retinoic acid receptor responder 2)
- RTN2 (reticulon 2)
- SLC13A5 (solute carrier family 13 member 5)
- SLC27A1 (solute carrier family 27 member 1)
- SLC2A1 (solute carrier family 2 member 1)
- SLC2A4 (solute carrier family 2 member 4)
- STEAP4 (STEAP4 metalloreductase)
- TBC1D1 (TBC1 domain family member 1)
- TBC1D4 (TBC1 domain family member 4)
- THRA (thyroid hormone receptor alpha)
- THRB (thyroid hormone receptor beta)
- TLR4 (toll like receptor 4)
- TNKS (tankyrase)
- TOP1MT (DNA topoisomerase I mitochondrial)
- TP53 (tumor protein p53)
- TXNIP (thioredoxin interacting protein)
